Organism: Homo sapiens
Source: Enrichr library ChEA 2022
Set type: target genes near binding peaks of a transcription factor in ChIP experiments
Resource: https://maayanlab.cloud/chea3/

Genes (1332):
DEDD, MED23, CD2BP2, TTLL9, HSPH1, FDPS, CCDC22, PUS3, GFM2, ZCCHC8, CCNL1, CSRNP2, UBE2Q1, UTP23, WDR36, ACP6, SCAND1, FNTB, SSR2, TMCO1, ZNF175, PES1, CDK5, PPP1R11, CACNG6,
RPS6KB2, ZNF500, MUTYH, RPL9, RPS15A, SPHK2, FAM76B, ZNF580, SNRPC, MRPS11, MADCAM1, NFXL1, PPIG, RNASEH2C, RPS12, USP5, RPS19, TRIAP1, SYT3, TRAF7, ZNF571, CTNNBL1, SYS1, PSMC1, SLC7A6OS,
NAPG, ZNF599, OPA1, CARM1, ARL16, ZNF546, CRK, RAB18, ATP6V0B, RPS20, RPP14, TGDS, CHMP4B, RETSAT, SDR39U1, EIF2S2, ZNF549, ABCF2, DPM2, RAB1B, PRP4K, AHCY, CCT8, CCDC90B, BDP1,
HIGD2A, RBBP5, GPR108, JMJD4, MFF, TRIP4, TERF2, MRPL20, ZNF554, TYW2, COG3, UNK, AKAP8, PHF13, TDG, LUC7L, TRPC4AP, IPO4, CCNH, GTPBP3, POLRMT, RPL7, ZNF331, PDE4DIP, NUP155,
NAF1, WNK1, ARSK, KBTBD8, S100PBP, MAEA, USP16, SLC35E1, INCENP, OXSR1, DDX21, C1D, TNPO3, WDFY2, PSMB3, CYB5D2, FBXW11, USP30, WDR7, DNAJB12, ZNF143, RBM42, PSMB5, MRPL21, DDX19A,
NOL6, RIC8B, ZNF417, IPO8, UBL7, SDF4, FAM32A, POLR2K, SNW1, RPL23, FBXL15, VPS52, JRK, CDC26, ATXN2L, ZDHHC14, ADAT1, ZNF79, RPL6, GHITM, CHCHD3, USP31, ZNF646, CCDC86, SMCR8,
DNTTIP2, FBXO9, CCDC47, PIGG, RPRD1B, SNRPD1, ZNF302, MCTS1, DARS2, IFT20, ZNF552, SPNS1, SLC33A1, HUS1, PTMA, DCTN2, ZNF227, NRXN2, PSMD4, DUS3L, RAB1A, SLC17A7, GTF2B, PRPF6, TPR,
CWC22, ZNF444, XTBD1, BRMS1, NOL12, PPRC1, CUEDC2, ETF1, SMG7, COXFA4, SNRPB2, SPG7, ZNF846, MPI, ZNF585B, TOMM7, FKBP15, NDUFA3, PEX12, RPS16, NUP107, TTC33, SLC30A6, DET1, ZNHIT2,
DBF4B, LSG1, SNX16, TTC31, GNL3, NOL7, ZCCHC9, TBL3, ZNF335, MRPS28, ZNF256, SNRPB, PHKB, DHDDS, PRKCG, ZNF862, SEC23IP, CEP290, ZNF337, NR1H2, DAAM1, U2AF1L4, COX17, RDH14, PPP1R15B,
GTF2H1, IFRD2, RANBP10, PSMC4, IK, ABLIM2, ZNF550, ACTR6, ZMAT2, NSUN2, MRPL47, PEX13, HSD17B12, TIMM22, TRMT6, UQCRC2, ZNF394, ZNF211, LYRM7, SLC35A5, THAP6, IPPK, UCHL5, DNAJC17, ING3,
GPS2, GTPBP10, GGCX, FBXO46, ZW10, STX16, ZNF148, AURKAIP1, SSU72, MRPL13, NSUN5, CCDC28A, DNAJC14, MRPL12, ATF6, FASTKD4, ZNF84, RPS25, SNX3, MFAP1, ZNF551, M6PR, NCLN, ACAD10, IPO13,
DMAP1, GON4L, ZNF169, FASTKD1, SLC25A44, PPIL2, PSMB7, ZNF688, CYB5D1, ALG10B, RRAS, CSNK2B, REXO1, PPP1R7, RPL13, RBM5, NOC4L, SEC61A1, MGRN1, RPL34, SLC35B4, ZNF354B, TAF5, DLG4, ZNF569,
ATP6V1E1, TOR1AIP1, KCTD5, ZBTB6, ZNF25, ZNF2, GOLGA3, COQ4, ALG10, TMEM222, RBM39, TICAM1, GRIN2D, ERI3, PIGL, ZNF747, MCM3, ZNF782, HIF1AN, LETM1, XPOT, EIF5, FBXW7, EED, TMEM33,
ALKBH3, PPP2R5B, CDCA8, ZNF26, FBXO38, RPIA, STOML2, PIH1D1, IPO7, RBM41, TMEM167B, VTI1B, ZNF749, COPS5, ZRANB3, LONP1, GSPT1, INTS1, CIAO1, DPM3, APH1A, DHX30, RALBP1, WBP2, E2F4,
ORMDL3, FAF1, CFL1, TMEM39A, UBR2, WDR18, SLC38A7, CBLL1, EMILIN1, FYCO1, ALKBH4, GFM1, ZNF420, ACAD9, MFN2, SART1, CCDC124, PIGU, TMED9, ZC3H10, CBX1, ZNF416, ZNF529, UQCRFS1, KRTCAP2,
ZNF473, USP8, LENG8, CTDSPL2, PSMF1, PSMB6, UBXN6, TUT1, HEXIM1, TMEM161B, ZNF605, SERP1, RPL22, AUP1, TOR1AIP2, CHD8, PGBD4, TMEM209, PANK4, GAPVD1, RER1, ZFC3H1, VEZT, PNPLA6, EIF3L,
TRUB1, DRC9, TTC1, WDR5B, RUVBL1, TRIM41, FARSB, CXXC1, KLHL20, SUPT4H1, MCRS1, ING4, PSMD1, SLC35A1, TSLIG1, HEXA, CREB3, RBM25, NIP7, CNOT2, PHF21A, LAS1L, BCAT2, BMS1, SF3B5,
ARV1, ITPR1, MED18, NFATC2IP, ST3GAL2, BSCL2, KRR1, MTR, WDR24, ECD, CRADD, PRKCI, HDAC8, ZNF576, ARMC1, ZNF790, DNAJC19, ATG4A, TOMM40, CLEC16A, MED4, FAM168A, COASY, CRTC2, SNRPA1,
WDR59, THYN1, TMBIM6, ZNF589, PA2G4, ZFYVE1, STOML1, LNP1, INO80E, EIF2B4, IPO11, NACA, ZBTB45, GRWD1, UBAP2, ACADVL, MRFAP1, TSSC4, FTSJ1, PRSS2, LMAN2, GPKOW, DAZAP1, SPAG8, LAMP1,
IRF2BP1, TBC1D23, B3GALNT2, SLC35B1, LSM5, ARL4D, TRAPPC3, SASS6, GINS3, VTA1, ZNF24, RPP30, COX7C, ASB7, THAP1, CNPY2, TNPO2, MUL1, HEMK1, HINT3, COX7B, ZNF14, ZNF260, ZNF317, LYSMD1,
CNOT4, SNAPIN, RRP15, ANGEL2, PDE6D, DGAT1, UNKL, MXI1, COMMD9, BUB1B, INO80B, MAF1, LRFN3, PRMT6, PIK3C3, FARSA, RAD52, CUTA, ATG16L1, MRPS23, PFDN6, PANK3, MEN1, PHF23, CCDC59,
NOS3, MRFAP1L1, MED29, DCP1A, MKRN2, ATP6V1F, COX7A2, RPL8, PRPF31, ZNF224, UBR1, CLN3, LMNB2, PPP1R12B, RPS26, DNM1L, KBTBD6, RXRB, KIF20A, SDHD, YWHAG, CCDC146, PSMD3, SCRIB, SIPA1L3,
NDUFS2, EXOSC6, WDR89, ZNF570, FBXL18, FIS1, PEX14, NKIRAS1, GGPS1, TTBK1, PRKCSH, PRKRIP1, PLEKHA4, RAD18, ZNF287, CNOT1, IFRD1, STX4, TRMT1, FKBP1A, FEM1A, REXO4, PDCD11, GOSR1, NUP88,
SH3BP5L, EMG1, RNMT, RPS9, PIH1D2, ZNF32, TBP, EXOC4, POLE3, MRPL50, NCDN, UBAC1, BET1L, TMUB2, HBP1, GMPR2, SF3A3, ECHDC1, ZNF837, GGA1, KIF11, YKT6, TMEM79, SETMAR, DSTYK,
SEC22B, RPL24, LLPH, IFT70B, ZNF133, MRPL44, AHCTF1, ANAPC5, TMEM43, NXT1, GABPA, CEP63, SEC13, CCDC51, KPTN, VCPIP1, TMEM115, MBD1, MEX3A, UROD, CCT7, PNKD, MAGOH, EIF3K, TPD52L2,
SAP30, PNPT1, CPEB4, SNIP1, JOSD2, TMED5, IER5L, PDE12, GSK3A, NUTF2, ZFP14, ZNF460, MRPL34, SGTA, RPA2, ELP3, GEMIN7, ACOX3, ZNF343, CLPB, BUB3, NUMA1, SLC25A19, SPC25, AKT1S1,
SPTY2D1, POLR1B, EEF2, IMP4, PARS2, GSTZ1, KLHDC3, CCDC150, ZNF268, SSR3, NUP54, NDUFS7, ZNF345, TOP3B, DNAJC16, ENOX2, MRPL19, SUCLG1, NICN1, ALG14, CNIH4, KBTBD4, CYB5B, RTEL1, RPL38,
PTPN23, ZBTB11, BRF2, ZNF304, TTC32, DPH3, MED27, AP1G1, MRPL54, DHX8, NFKBIL1, DPP9, EHMT2, NTAN1, UBE4A, MRPS22, PRKAB1, TSFM, STAU1, ZNF776, NECAP2, MRTO4, TMEM214, METTL3, ZBTB17,
MMACHC, RTN2, UCKL1, CTNS, BRMS1L, NAPB, PLD3, ZNF587, DNAJC9, DDX46, ATG4C, NUP153, RPL32, NTHL1, ZNF484, PPP6C, LIN37, EXOSC4, YME1L1, NCSTN, ZNF583, ZNF277, ZNF37A, CMPK1, ZNF764,
IRF2, ZNF45, ATAD3A, HBS1L, ZNF200, ASB3, CD70, TMEM109, ADO, DNM2, SEC61G, ABCC5, LRRC41, RPL7L1, GTF2H4, CDC123, HMBOX1, RWDD1, BOLA1, TIAL1, EIF2B1, GORASP2, AP2M1, ARL8B, MYBL1,
EFTUD2, MFAP3, EIF3D, RPL26, PCBP1, ACTR1A, WDR43, ARMC5, RPL36, CHMP1B, ZC3HC1, CLPTM1, AKIRIN2, ATP13A1, TOMM5, ZCCHC4, MCM10, TMEM160, UBXN8, ZNF408, TOR2A, C2CD3, TOMM6, TXNDC9, RC3H2,
RPL21, USF1, PRCC, ASXL1, DNAJC7, TMEM87A, POLR3F, ACBD5, DCTN5, RPL3, WDR53, BLZF1, PEMT, ALKBH8, SRPRB, RABL3, ERF, EIF4E, AHCYL2, BANP, RNASEH1, WDR75, RPS3, MRPS15, CDC25A,
SEC11C, RNASEH2A, ZNF565, LCMT1, ADCK1, PSMA1, PRPF19, PAPOLA, TCP1, TBX6, PGM2L1, LSM10, NR6A1, PSMC3, RPL37, CDK5RAP2, PSMC5, RANBP2, GTPBP4, LMTK3, ZMPSTE24, MRPS10, TMEM11, CAND1, CLPP,
MYL6B, PCNP, EDEM2, CLPTM1L, PSMB4, ERLIN2, SUPV3L1, CBR4, EIF3F, SCAMP3, NDUFA13, ZNF586, RAB8B, COX4I1, COPS7A, PAK1IP1, AAAS, ERCC5, CHD6, RIOK2, CEP350, SNRPE, NUF2, DFFA, DDX47,
RPL14, ZNF628, VRK1, VKORC1, PURB, CENPP, HAX1, TMEM147, SPTBN1, FMC1, SLC25A32, PLEKHA1, ERAL1, CSTF2T, MRPL1, PDCD10, VPS41, LTA4H, BAX, AKT2, ZNF613, PCM1, RPL23A, WDR77, ARL6,
HSPA13, UBXN1, ZNF219, ZNF696, TMEM101, PLOD3, CYCS, TFEB, TOMM22, WRNIP1, SSNA1, RPS13, MRPL53, ATPAF2, SERBP1, NCBP2, RPS21, WASF1, RPS15, CDKL3, RPS14, DNAJC25, DPP8, SDHB, PEX26,
HSPA14, RB1CC1, PSMD6, DGUOK, HSPA9, DHX33, PRPSAP1, ESF1, MTMR9, SMPD3, SNX27, UBE2V1, SUPT5H, GEMIN6, CPAP, WTAP, SLMAP, ZNF691, ALG2, MRPS18C, LZTR1, KPNA1, MAP3K7, TUFM, ZNF354A,
UBXN4, TTC14, DHRS7B, MED19, KIF15, CALCOCO1, P4HA2, TRAK2, COPS2, ABT1, SAFB2, STXBP5, RTTN, UBR4, KCTD10, USP48, UTP3, DYNC1H1, DDX18, RSBN1, LARP7, PPIL3, FUZ, RBM22, LEMD2,
RPL29, SRFBP1, DYNC1I2, WDR4, PRAF2, PTDSS2, CCDC117, IDH3B, SEL1L, FIZ1, CCDC77, ARF4, SDCCAG8, FTL, SMUG1, ZNF548, N4BP2L2, ZNF419, SEPSECS, DDX23, API5, MAX, NGDN, AQR, SAP30BP,
HMG20A, IZUMO1, RBM6, EIF2B5, FBXO48, RPP40, ZNF213, ZNF181, GTF3C2, NDUFV1, ZNF74, PSME3, ZNF384, SURF6, UBA52, HEXIM2, IER2, ABI1, NDUFB7, ZNF689, CSDE1, CALM1, ARFRP1, DNM1, FBF1,
SNAPC3, GIN1, THAP11, RPS11, NOLC1, GUSB, ETFDH, NAT1, EXO1, CLTC, BCAS2, AP2S1, ZNF3, SNRPD3, PSMB2, ZNF230, SLC38A9, DNAJC11, MAPKAPK5, INTS12, TFAP4, LRRC47, ZNF446, RPS23, SYMPK,
LIG1, SIRT2, XRCC5, ZNF567, ZNF584, MRPS18B, EXOSC1, NUCB1, RPL12, HEATR1, SNX5, ERH, ZFP1, HSPE1, ZSCAN22, CLASP1, TOX4, MED11, ZNF134, CCNT2, GUF1, FBXO31, VTI1A, COPE, GDAP1,
AURKC, ESCO2, DERL1, MRPL42, PSMD7, NUP214, PPCDC, MRPL9, LEO1, AP2B1, SECISBP2, DCAKD, PPIL4, RPLP0, PLAA, NUP205, DDX41, NAT10, KLHL18, IFT70A, TAF11, ZFYVE28, VAPA, ZBTB38, MED6,
MAGOHB, MRPL24, ZNF566, LCORL, CHEK2, BET1, ZNF165, ZKSCAN4, HCFC1R1, RAB30, DNAJA3, SH2B1, BICD2, ZNF180, KATNB1, HARS2, FDXR, CLNS1A, BCLAF1, ZNF518A, ZNF225, WDR74, DHPS, SF3B4, TAF9,
UBQLN1, TSN, CLINT1, MZF1, PSMD11, POLR2E, TFIP11, KLHL24, PAFAH2, KIAA1191, SKP2, CALR3, ZNF682, VPS72, PHF12, DPAGT1, TM9SF4, RPS5, CLDND1, INTS4, MAP1LC3B, TIMM13, ATG7, PSMD8, ZNF451,
CDC6, PTBP1, CAPN10, CHCHD6, ZNF513, CTDP1, ATP6V1D, SUPT7L, CA11, MAP2K3, DNAJC12, NDUFB10, RAB5C, DDA1, SRCAP, CTF1, NBPF1, TMEM208, CDK8, POLQ, CHERP, POLDIP2, TMEM59, NKIRAS2, THOC1,
DHX38, CCNT1, RAB7A, ZNF684, METTL4, SNRNP200, POLK, EIF3B, STK11IP, EIF1AD, AFTPH, KAT5, RPS7, NUDT9, PEX3, RPL13A, POLR2J2, USPL1, DAXX, PEF1, MRPL30, SYT5, EMP3, RPLP2, CWF19L1,
ZNF33B, PLCG2, TPRKB, U2AF2, NOP14, MTRF1, SEC24C, ZNF235, TMEM143, NFX1, MRPL3, RNF121, NUDCD1, MED15, RRM1, NDUFAB1, ZBTB7B, PNN, MGST3, ZNF251, CACYBP, ZNF226, PRPF18, ATG4B, BAD,
PRR14, RNF10, CAB39L, MRPS16, KCTD21, CSTF1, SF3B2, ZNF527, UBL5, CLPX, MFNG, GPBP1L1, BTRC, ISY1, NBR1, ZFP91, TARBP2, FEN1, NOSIP, TIMM10, ZNF573, SRP54, CWF19L2, PSMA2, BIRC5,
CCT3, FABP2, COPS8, SPTLC1, CCT6B, TMED10, OVCA2, HIPK1, SIRT6, THRAP3, CLP1, NDUFA9, POLR2C, TRMT2A, SUGT1, PPP1R12C, NANOS2, CPT1C, RBM8A, SCFD2, YTHDC1, ZNHIT3, XRRA1, ZRANB2, EIF1B,
ZCWPW1, TMEM102, RABAC1, COPS4, DIDO1, STK25, VPS4B, MRPS33, TSNAX, RAD1, LRTM2, ZNF17, RPS3A, ZC3H15, RACGAP1, POP4, IWS1, COX16, CFDP1, CHRNB1, KBTBD7, MRPS31, CHM, MRPL10, FTO,
PMM2, SMARCAL1, HSP90B1, MED24, PCBP2, MRPS25, SIRT4, ZMAT5, CDK5RAP1, RPL27, RBM28, SSBP1, CAPG, RPL11, SRRM2, ACP2, CCT4, NDUFB3, RBL2, ZC3H11A, ZNF773, PFDN5, SART3, RPL26L1, TBPL1,
CEP97, TUBD1, RPS27, PDSS2, CPEB3, ZNHIT6, NCBP1, TOR1A, WDR12, SCYL3, EDEM3, FBXW9, RBL1, DFFB, TCEA2, SYT13, RDH11, RPS6, SCAMP4, AASDH, FAM133B, ADPGK, NME1, SETDB1, MRPL11,
DPH2, NDUFA7, MAD2L1BP, JTB, PPP1R13L, RPL5, ZNF530

Set: ETS1 20019798 ChIP-Seq JURKAT Human
Study: PMID:20019798
